Trichorhinophalangeal syndrome type II
Homo sapiens, Enrichr library Jensen DISEASES

Set type: genes associated with a disease
Resource: http://diseases.jensenlab.org/

Genes (12):
KCNQ3 RAD21 RHNO1 ANXA13 CSMD3 TRPS1 ZHX2 BMP1 MED30 DERL1 EXT1 EIF3H
